# GRK4

Organism: Homo sapiens
Source: Harmonizome dataset Kinase Library Serine Threonine Kinome Atlas
Set type: kinase
Association: substrate-kinase associations from high-thorughput phosphoproteomics data
Measurement: protein phosphorylation by PSPA

G protein-coupled receptor kinase 4. This gene encodes a member of the guanine nucleotide-binding protein (G protein)-coupled receptor kinase subfamily of the Ser/Thr protein kinase family. The protein phosphorylates the activated forms of G protein-coupled receptors thus initiating its deactivation. This gene has been linked to both genetic and acquired hypertension. Several transcript variants encoding different isoforms have been found for this gene. [provided by RefSeq, Nov 2013] (NCBI Entrez Gene Database, 2868)

Genes (100):
- NES (nestin)
- PACS1 (phosphofurin acidic cluster sorting protein 1)
- PPP1R1B (protein phosphatase 1 regulatory inhibitor subunit 1B)
- TRPC3 (transient receptor potential cation channel subfamily C member 3)
- IFNAR2 (interferon alpha and beta receptor subunit 2)
- GAK (cyclin G associated kinase)
- FAM177A1 (family with sequence similarity 177 member A1)
- RBPJ (recombination signal binding protein for immunoglobulin kappa J region)
- MLXIP (MLX interacting protein)
- NPM1 (nucleophosmin 1)
- NPM3 (nucleophosmin/nucleoplasmin 3)
- PEX14 (peroxisomal biogenesis factor 14)
- PJA2 (praja ring finger ubiquitin ligase 2)
- TAOK3 (TAO kinase 3)
- MDM2 (MDM2 proto-oncogene)
- TJP1 (tight junction protein 1)
- TACC1 (transforming acidic coiled-coil containing protein 1)
- STK4 (serine/threonine kinase 4)
- HAUS7 (HAUS augmin like complex subunit 7)
- WASF2 (WASP family member 2)
- SPECC1L (sperm antigen with calponin homology and coiled-coil domains 1 like)
- TUBB3 (tubulin beta 3 class III)
- HP1BP3 (heterochromatin protein 1 binding protein 3)
- NOL8 (nucleolar protein 8)
- NEK1 (NIMA related kinase 1)
- VTN (vitronectin)
- THOC5 (THO complex subunit 5)
- TRIP12 (thyroid hormone receptor interactor 12)
- WBP11 (WW domain binding protein 11)
- STIMATE (STIM activating enhancer)
- LTV1 (LTV1 ribosome biogenesis factor)
- HJURP (Holliday junction recognition protein)
- ACSL4 (acyl-CoA synthetase long chain family member 4)
- SF3B2 (splicing factor 3b subunit 2)
- AHNAK2 (AHNAK nucleoprotein 2)
- BZW1 (basic leucine zipper and W2 domains 1)
- RANBP3 (RAN binding protein 3)
- CCDC97 (coiled-coil domain containing 97)
- RERE (arginine-glutamic acid dipeptide repeats)
- RPL22L1 (ribosomal protein L22 like 1)
- NUCLEOLIN (nucleolin multifunctional protein)
- AZI2 (5-azacytidine induced 2)
- LRBA (LPS responsive beige-like anchor protein)
- NPHP1 (nephrocystin 1)
- VPS35L (VPS35 endosomal protein sorting factor like)
- RAB11FIP1 (RAB11 family interacting protein 1)
- SMARCA4 (SWI/SNF related BAF chromatin remodeling complex subunit ATPase 4)
- POLR2M (RNA polymerase II subunit M)
- ANKHD1 (ankyrin repeat and KH domain containing 1)
- HTATSF1 (HIV-1 Tat specific factor 1)
- EPB41L1 (erythrocyte membrane protein band 4.1 like 1)
- ALMS1 (ALMS1 centrosome and basal body associated protein)
- RIC8B (RIC8 guanine nucleotide exchange factor B)
- SLC6A15 (solute carrier family 6 member 15)
- PDXDC1 (pyridoxal dependent decarboxylase domain containing 1)
- PTGES3 (prostaglandin E synthase 3)
- GCOM1 (GCOM1, MYZAP-POLR2M combined locus)
- MYBBP1A (MYB binding protein 1a)
- PRDM4 (PR/SET domain 4)
- XPC (XPC complex subunit, DNA damage recognition and repair factor)
- DYNC1LI1 (dynein cytoplasmic 1 light intermediate chain 1)
- TYSND1 (trypsin like peroxisomal matrix peptidase 1)
- STIMATE-MUSTN1 (STIMATE-MUSTN1 readthrough)
- PCM1 (pericentriolar material 1)
- CDC34 (cell division cycle 34, ubiquitin conjugating enzyme)
- CEP43 (centrosomal protein 43)
- ENTR1 (endosome associated trafficking regulator 1)
- POGZ (pogo transposable element derived with ZNF domain)
- NRCAM (neuronal cell adhesion molecule)
- SLC4A2 (solute carrier family 4 member 2)
- PLEKHF2 (pleckstrin homology and FYVE domain containing 2)
- KDM2B (lysine demethylase 2B)
- RSF1 (remodeling and spacing factor 1)
- ZEB1 (zinc finger E-box binding homeobox 1)
- SLC38A12 (solute carrier family 38 member 12)
- WDHD1 (WD repeat and HMG-box DNA binding protein 1)
- NOLC1 (nucleolar and coiled-body phosphoprotein 1)
- TPR (translocated promoter region, nuclear basket protein)
- ANK2 (ankyrin 2)
- DCLRE1A (DNA cross-link repair 1A)
- HIRIP3 (HIRA interacting protein 3)
- MYLK (myosin light chain kinase)
- SP1 (Sp1 transcription factor)
- RETREG3 (reticulophagy regulator family member 3)
- EIF1AD (eukaryotic translation initiation factor 1A domain containing)
- SBF2 (SET binding factor 2)
- CLASP1 (cytoplasmic linker associated protein 1)
- TTF1 (transcription termination factor 1)
- UBR4 (ubiquitin protein ligase E3 component n-recognin 4)
- FAM174B (family with sequence similarity 174 member B)
- PDCD11 (programmed cell death 11)
- SNN (stannin)
- GPAM (glycerol-3-phosphate acyltransferase, mitochondrial)
- USO1 (USO1 vesicle transport factor)
- MRTO4 (MRT4 homolog, ribosome maturation factor)
- TMX1 (thioredoxin related transmembrane protein 1)
- LAT2 (linker for activation of T cells family member 2)
- PIK3R1 (phosphoinositide-3-kinase regulatory subunit 1)
- FLCN (folliculin)
- ACTR6 (actin related protein 6)
